HP_ELEVATED_CIRCULATING_IRON_CONCENTRATION
Homo sapiens, MSigDB 2026.2.Hs, Human Phenotype Ontology

Elevated circulating iron concentration. The concentration of iron cation in the blood circulation is above the upper limit of normal. []

Exact source: HP:0003452

Members (14):
- PKLR (pyruvate kinase L/R)
- BMP2 (bone morphogenetic protein 2)
- FTH1 (ferritin heavy chain 1)
- KIF23 (kinesin family member 23)
- RACGAP1 (Rac GTPase activating protein 1)
- PIGA (phosphatidylinositol glycan anchor biosynthesis class A)
- STEAP3 (STEAP3 metalloreductase)
- TFR2 (transferrin receptor 2)
- BCS1L (BCS1 ubiquinol-cytochrome c reductase complex chaperone)
- SKIC3 (SKI3 subunit of superkiller complex)
- HFE (homeostatic iron regulator)
- HJV (hemojuvelin BMP co-receptor)
- HAMP (hepcidin antimicrobial peptide)
- SLC11A2 (solute carrier family 11 member 2)
